Gene set: Eclampsia
Species: Homo sapiens
Database: Enrichr library Rare Diseases GeneRIF Gene Lists
Set type: genes associated with a disease
Resource: https://www.ncbi.nlm.nih.gov/gene/about-generif

Genes (145):
ABCA1, ACE, ACVR2A, ADAM12, ADAM17, ADAMTS13, ADIPOQ, ADM, AGER, AGT, AGTR1, AGTR2, ALB, ANGPT1, ANGPT2, ANXA5, APLN, APOE, ATP6AP2, AVP, BDNF, C3, CALCA, CALR, CCN1,
CFB, CGB3, CHIT1, COMT, CORIN, CRP, CST3, CTH, CXCL10, CXCL12, CXCL8, CXCR4, EDN1, EGF, ENG, ENPP2, EPAS1, ERCC2, ERVFRD-1, ERVW-1, ESM1, ESR1, F2, F3, F5,
FABP4, FAS, FASLG, FLT1, FOXP3, FPR2, FSTL3, GAS6, GCM1, H19, HIF1A, HLA-C, HLA-G, HMGB1, HMOX1, HSD11B2, HSPA4, HTRA1, HTRA4, ICAM1, IDO1, IFNG, IL10, IL17A, IL1A,
IL1B, IL1RN, IL27, IL33, IL33R, IL4, IL6, INHA, INHBA, KDR, KISS1, LCN2, LEP, LEPR, LGALS13, MIF, MIR125B1, MIR155, MIR18A, MIR195, MIR210, MIR34A, MMP1, MMP2, MMP9,
MPO, MTHFR, MYC, NAMPT, NFE2L2, NOS2, NOS3, NPPA, NPPB, OLR1, PAPPA, PAPPA2, PECAM1, PGF, PON1, PPARG, PRSS8, PTGS2, PTX3, RARRES2, RASSF1, RBP4, RELA, REN, RGS2,
S100B, SCNN1B, SDC1, SERPINB5, SERPINE1, STAT3, TEK, TFPI, TGFB1, TLR3, TLR4, TNF, TNFRSF11B, TNFRSF1A, TP53, UTS2, VCAM1, VEGFA, VWF, XIAP
